sulfurtransferase complex
Escherichia coli K-12, Gene Ontology annotations

A protein complex capable of catalyzing the transfer of sulfur atoms from one compound (donor) to another (acceptor).

Identifier: GO:1990228
Synonyms: sulfur transfer complex
Parent terms: is a transferase complex; part of cytosol
Child terms with annotated genes: cytosolic tRNA wobble base thiouridylase complex (2); molybdopterin synthase complex (2); L-cysteine desulfurase complex (5)
Aspect: cellular component
Evidence codes: IBA biological aspect of ancestor; IDA direct assay; IPI physical interaction; NAS non-traceable author statement

Genes annotated directly (11):
- csdE (sulfur acceptor protein CsdE): part of, IBA
- iscS (cysteine desulfurase IscS): part of, IPI PMID:10753862
- mnmA (tRNA-specific 2-thiouridylase): part of, IPI PMID:16387657; IBA
- sufE (sulfur carrier protein SufE): part of, IPI PMID:15522304; IBA
- thiF (sulfur carrier protein ThiS adenylyltransferase): part of, NAS PMID:9632726
- thiI (tRNA uridine 4-sulfurtransferase): part of, IPI PMID:10753862; IBA
- thiS (sulfur carrier protein ThiS): part of, NAS PMID:9632726
- tusB (sulfurtransferase complex subunit TusB): part of, IPI PMID:16387657; IDA PMID:16472754; IBA
- tusC (sulfurtransferase complex subunit TusC): part of, IPI PMID:16387657; IDA PMID:16472754; IBA
- tusD (sulfurtransferase complex subunit TusD): part of, IPI PMID:16387657; IDA PMID:16472754; IBA
- tusE (sulfur transfer protein TusE): part of, IPI PMID:16387657

Further genes annotated to more specific terms (7):
csdA, iscU, mnmE, mnmG, moaD, moaE, tusA
